Organism: Canis lupus familiaris
Source: Gene Ontology annotations
Aspect: molecular function
Evidence codes: IBA biological aspect of ancestor; IEA electronic annotation

Genes annotated directly (3):
- SFXN1 (sideroflexin 1): enables, IEA
- SFXN3 (sideroflexin 3): enables, IEA
- SLC1A4 (solute carrier family 1 member 4): enables, IBA; IEA

GO term: L-serine transmembrane transporter activity
Enables the transfer of L-serine from one side of a membrane to the other. L-serine is the L-enantiomer of 2-amino-3-hydroxypropanoic acid.
Identifier: GO:0015194
Parent terms: is a L-amino acid transmembrane transporter activity
